Organism: Candida albicans SC5314
Source: Gene Ontology annotations
Aspect: cellular component
Evidence codes: IEA electronic annotation

Genes annotated directly (1):
- SEN1 (putative DNA/RNA helicase): located in, IEA

Further genes annotated to more specific terms (1):
CDC54

GO term: nucleolar chromatin
The portion of nuclear chromatin associated with the nucleolus; includes the DNA encoding the ribosomal RNA.
Identifier: GO:0030874
Parent terms: is a chromatin; part of nuclear chromosome; part of nucleolus
Child terms with annotated genes: rDNA protrusion (1)
